# defense response to Gram-negative bacterium (GO:0050829)

Organism: Caenorhabditis elegans
Source: WormEnrichr library Coexpression Predicted GO Biological Process 2018
Set type: genes predicted for the term from their co-expression with genes already linked to it

Genes (115):
aat-5 abt-4 ace-2 acy-3 adt-2 B0303.11 bar-1 bas-1 C18B2.4 C18B2.5 C26B9.5 C31H5.6 C38H2.2 camt-1 cat-4 catp-7 ccch-1 cdr-2 ceh-18 cgt-1 cpna-1 cpz-2 ctl-2 cyp-33C7 daf-22
dhp-1 dhs-28 dlk-1 egl-15 egl-44 egl-8 ets-4 ets-9 exc-5 F21D12.3 F26A3.4 F56F10.1 fbl-1 fbxl-1 fshr-1 gba-1 gcp-2.1 gob-1 got-1.2 gpa-12 gpd-2 gtl-1 haf-4 hif-1 hlh-11
inx-16 jun-1 K07E3.4 kcc-2 kgb-1 kin-1 kin-2 kin-29 klf-1 lfe-2 lin-18 mans-2 mdl-1 mef-2 mlc-1 mpk-2 mrp-1 msi-1 ncr-1 nhr-8 nkb-3 nlp-40 npr-28 nspg-6 pah-1
pbo-4 pcp-1 pde-4 pept-3 pgp-3 plc-1 pmt-1 ppm-2 pqm-1 pxl-1 R07E3.1 R09F10.1 ras-1 saeg-1 sma-10 sma-4 sma-5 snf-3 soc-2 sta-2 sulp-7 swt-1 syx-2 T19D12.4 tat-2
tax-6 tdo-2 tpa-1 trak-1 unc-43 vha-20 vha-5 vhp-1 Y105C5A.24 Y32F6A.4 Y47G6A.5 Y51A2D.13 Y70G10A.3 ZC190.4 zipt-2.1
